Organism: Homo sapiens
Source: Harmonizome dataset DisGeNET Gene-Disease Associations
Set type: disease
Association: gene-disease associations curated from genetic association studies
Measurement: genetic association by data aggregation from genome-wide association and other genetic association studies

Genes (18):
ABCD1, CAT, HSD17B4, PEX1, PEX10, PEX11B, PEX12, PEX13, PEX14, PEX16, PEX19, PEX2, PEX26, PEX3, PEX5, PEX6, PEX7, PIPOX

Gene set: Adrenoleukodystrophy, Neonatal
Link: https://www.disgenet.org/browser/0/1/0/C0282525
